# ARRB1 (arrestin beta 1)

Organism: Homo sapiens
Source: ChIP-Atlas target genes
Method: ChIP-seq peaks within 5 kb of the transcription start site, averaged over public experiments; at most 1,000 genes are listed

Genes ranked by mean peak score (159):
MAMDC2, MTRNR2L1, MTRNR2L2, MSH3, DHFR, MTRNR2L8, COL23A1, MTRNR2L10, FRG2, EPN1, PMF1-BGLAP, PMF1, DUX4, EMILIN2, METTL15, KIF18A, CNOT3, NGB, OPA1, GTPBP6, SUPV3L1, NUF2, SKIDA1, SF3A3, SSNA1,
ANAPC2, MRPL21, IGHMBP2, C8orf33, MRM3, GLOD4, ISG15, AGRN, MTRNR2L6, MDM4, CWC25, POLR3F, DZANK1, HAGH, FAHD1, TRIP4, OPRL1, LKAAEAR1, COX18, MRPL39, CRBN, SLC35B1, TRIAP1, TBL3, NOC4L,
DDX51, TSN, TACO1, STX16, MTRNR2L9, TATDN3, POLR1F, NSL1, STX18, DUS2, DDX28, NUP107, USP30, RBM42, NAT10, RPS7, NDUFS3, KBTBD4, RRP15, CCDC59, LGR6, WASHC2C, MAPKAPK5, ALKBH3, TMEM41A,
TMEM167B, UCHL5, RO60, NDUFS7, SUGCT, MPLKIP, TMEM242, TYW1B, TSLIG3B, COMMD9, VTA1, NUP214, NMBR, MTBP, MRPL13, LETM1, SEC13, NOB1, SMG8, PIGL, NCOR1, GPAM, TOP3B, RTTN, LOC102724652,
CRYAA, SLC35E2B, NAGK, ZNRD2, FAM89B, EIF3F, SLC25A51, OR2T1, MNAT1, FITM2, BBS1, ERLIN2, DNAJC11, RNF6, ALG10, C17orf75, ABT1, MRPL55, RNF141, MKS1, SLC25A53, FAM149B1, ECD, ZSCAN22, KRR1,
COPS7B, SELENOH, WDR24, GTPBP10, PDCD6IP, LRRC37A3, NUP153, COX16, NAGPA, HBS1L, TRMO, CDC73, EIF1AD, BANF1, CGRRF1, SUPT7L, SLC4A1AP, RBBP5, TRMT61B, RPS28, NDUFA7, SSBP1, IFT56, OSGIN1, KNL1,
GOSR1, RPTOR, GPATCH3, ZNG1F, ZNG1E, ZNG1C, SCAF11, STAT1, RASGRF2
